# DG(18:1n7/0:0/20:2n6)

Organism: Homo sapiens
Source: Harmonizome dataset HMDB Metabolites of Enzymes
Set type: metabolite
Association: protein-metabolite associations by manual literature curation
Measurement: association by literature curation

Genes (108):
- AGK (acylglycerol kinase)
- AKAP13 (A-kinase anchoring protein 13)
- ARAF (A-Raf proto-oncogene, serine/threonine kinase)
- ARHGAP29 (Rho GTPase activating protein 29)
- ARHGAP45 (Rho GTPase activating protein 45)
- ARHGEF2 (Rho/Rac guanine nucleotide exchange factor 2)
- ARHGEF28 (Rho guanine nucleotide exchange factor 28)
- AWAT1 (acyl-CoA wax alcohol acyltransferase 1)
- AWAT2 (acyl-CoA wax alcohol acyltransferase 2)
- BRAF (B-Raf proto-oncogene, serine/threonine kinase)
- CDC42BPA (CDC42 binding protein kinase alpha)
- CDC42BPB (CDC42 binding protein kinase beta)
- CDC42BPG (CDC42 binding protein kinase gamma)
- CDIPT (CDP-diacylglycerol--inositol 3-phosphatidyltransferase)
- CDS1 (CDP-diacylglycerol synthase 1)
- CDS2 (CDP-diacylglycerol synthase 2)
- CEL (carboxyl ester lipase)
- CHPT1 (choline phosphotransferase 1)
- CIT (citron rho-interacting serine/threonine kinase)
- DAGLA (diacylglycerol lipase alpha)
- DAGLB (diacylglycerol lipase beta)
- DEF8 (differentially expressed in FDCP 8 homolog)
- DGAT1 (diacylglycerol O-acyltransferase 1)
- DGAT2 (diacylglycerol O-acyltransferase 2)
- DGAT2L6 (diacylglycerol O-acyltransferase 2 like 6)
- DGKA (diacylglycerol kinase alpha)
- DGKB (diacylglycerol kinase beta)
- DGKD (diacylglycerol kinase delta)
- DGKE (diacylglycerol kinase epsilon)
- DGKG (diacylglycerol kinase gamma)
- DGKH (diacylglycerol kinase eta)
- DGKI (diacylglycerol kinase iota)
- DGKK (diacylglycerol kinase kappa)
- DGKQ (diacylglycerol kinase theta)
- GAL3ST1 (galactose-3-O-sulfotransferase 1)
- GMIP (GEM interacting protein)
- KSR1 (kinase suppressor of ras 1)
- KSR2 (kinase suppressor of ras 2)
- LIPC (lipase C, hepatic type)
- LIPE (lipase E, hormone sensitive type)
- LIPF (lipase F, gastric type)
- LIPG (lipase G, endothelial type)
- LPL (lipoprotein lipase)
- MOGAT1 (monoacylglycerol O-acyltransferase 1)
- MOGAT2 (monoacylglycerol O-acyltransferase 2)
- MOGAT3 (monoacylglycerol O-acyltransferase 3)
- MYO9B (myosin IXB)
- PCYT1A (phosphate cytidylyltransferase 1A, choline)
- PGS1 (phosphatidylglycerophosphate synthase 1)
- PITPNM1 (phosphatidylinositol transfer protein membrane associated 1)
- PLCB1 (phospholipase C beta 1)
- PLCB2 (phospholipase C beta 2)
- PLCB3 (phospholipase C beta 3)
- PLCB4 (phospholipase C beta 4)
- PLCD1 (phospholipase C delta 1)
- PLCD3 (phospholipase C delta 3)
- PLCD4 (phospholipase C delta 4)
- PLCE1 (phospholipase C epsilon 1)
- PLCG1 (phospholipase C gamma 1)
- PLCG2 (phospholipase C gamma 2)
- PLCH1 (phospholipase C eta 1)
- PLCH2 (phospholipase C eta 2)
- PLCZ1 (phospholipase C zeta 1)
- PLEKHM1 (pleckstrin homology and RUN domain containing M1)
- PLEKHM3 (pleckstrin homology domain containing M3)
- PLPP1 (phospholipid phosphatase 1)
- PLPP2 (phospholipid phosphatase 2)
- PLPP3 (phospholipid phosphatase 3)
- PNLIP (pancreatic lipase)
- PNLIPRP1 (pancreatic lipase related protein 1)
- PNLIPRP2 (pancreatic lipase related protein 2 (gene/pseudogene))
- PNLIPRP3 (pancreatic lipase related protein 3)
- PNPLA2 (patatin like domain 2, triacylglycerol lipase)
- PNPLA3 (patatin like domain 3, 1-acylglycerol-3-phosphate O-acyltransferase)
- PNPLA4 (patatin like domain 4, phospholipase and triacylglycerol lipase)
- PRKCA (protein kinase C alpha)
- PRKCB (protein kinase C beta)
- PRKCD (protein kinase C delta)
- PRKCE (protein kinase C epsilon)
- PRKCG (protein kinase C gamma)
- PRKCH (protein kinase C eta)
- PRKCI (protein kinase C iota)
- PRKCQ (protein kinase C theta)
- PRKCZ (protein kinase C zeta)
- PRKD1 (protein kinase D1)
- PRKD2 (protein kinase D2)
- PRKD3 (protein kinase D3)
- RAF1 (Raf-1 proto-oncogene, serine/threonine kinase)
- RAPGEF2 (Rap guanine nucleotide exchange factor 2)
- RASGRP1 (RAS guanyl releasing protein 1)
- RASGRP2 (RAS guanyl releasing protein 2)
- RASGRP4 (RAS guanyl releasing protein 4)
- RASSF1 (Ras association domain family member 1)
- ROCK1 (Rho associated coiled-coil containing protein kinase 1)
- ROCK2 (Rho associated coiled-coil containing protein kinase 2)
- SGMS1 (sphingomyelin synthase 1)
- SGMS2 (sphingomyelin synthase 2)
- SLC27A1 (solute carrier family 27 member 1)
- STAC3 (SH3 and cysteine rich domain 3)
- TNS2 (tensin 2)
- TRPC3 (transient receptor potential cation channel subfamily C member 3)
- TRPC6 (transient receptor potential cation channel subfamily C member 6)
- TRPC7 (transient receptor potential cation channel subfamily C member 7)
- UNC13A (unc-13 homolog A)
- UNC13B (unc-13 homolog B)
- UNC13C (unc-13 homolog C)
- VAV2 (vav guanine nucleotide exchange factor 2)
- VAV3 (vav guanine nucleotide exchange factor 3)

Link: http://www.hmdb.ca/metabolites/HMDB56185
